retina photoreceptor degeneration
Mus musculus, Mouse Genome Informatics, Mammalian Phenotype annotations of single-gene genotypes

a retrogressive impairment of function or destruction of a cell specialized to detect and transduce light, including rods and cones of the retina

Identifier: MP:0008450
Synonyms: retinal photoreceptor degeneration
Parent terms: is a abnormal retina photoreceptor morphology; is a neuron degeneration
Child terms with annotated genes: retina cone cell degeneration (38); retina rod cell degeneration (36)

Genes whose perturbation gives this phenotype (94):
- Bbs10 (Bardet-Biedl syndrome 10): Bbs10<tm1.2Vmar>/Bbs10<tm1.2Vmar> PMID:26273430
- Grk1 (G protein-coupled receptor kinase 1): Grk1<tm1Citb>/Grk1<tm1Citb> PMID:10097103; Grk1<tvrm207>/Grk1<tvrm207> PMID:26427409
- rd21: rd21/rd21
- Rorb (RAR-related orphan receptor beta): Rorb<hstp>/Rorb<hstp>
- Ppt1 (palmitoyl-protein thioesterase 1): Ppt1<tm1Hof>/Ppt1<tm1Hof> PMID:31578378
- nr (nervous): nr/nr PMID:1196386
- Msi1 (musashi RNA-binding protein 1): Msi1<tm1Okn>/Msi1<tm1Okn> PMID:18662689
- Ctnna1 (catenin alpha 1): Ctnna1<Tvrm5>/Ctnna1<Tvrm5> PMID:26691986
- Gnptab (N-acetylglucosamine-1-phosphate transferase, alpha and beta subunits): Gnptab<Gt(OST97730)Lex>/Gnptab<Gt(OST97730)Lex> PMID:17962477
- Pfdn5 (prefoldin 5): Pfdn5<nmf5a>/Pfdn5<nmf5a> PMID:20956523
- Lztfl1 (leucine zipper transcription factor-like 1): Lztfl1<tm1e(KOMP)Wtsi>/Lztfl1<tm1e(KOMP)Wtsi> PMID:26216965; Lztfl1<tm1.3Zpl>/Lztfl1<tm1.3Zpl> PMID:30423168
- Cacna1f (calcium channel, voltage-dependent, alpha 1F subunit): Cacna1f<tm1.1Sdie>/Y PMID:24466230; Cacna1f<tm1.1Sdie>/Cacna1f<tm1.1Sdie> PMID:24466230; Cacna1f<tm1.2Sdie>/Cacna1f<tm1.2Sdie> PMID:24466230; 1 more
- Ptpn6 (protein tyrosine phosphatase, non-receptor type 6): Ptpn6<me-v>/Ptpn6<me-v> PMID:16505059
- Prph2 (peripherin 2): Prph2<tm1.1Itl>/Prph2<tm1.1Itl> PMID:25001182; Prph2<Rd2>/Prph2<Rd2> PMID:25001182; Prph2<tm4.1Itl>/Prph2<+> PMID:31914632; 1 more
- Lrat (lecithin-retinol acyltransferase (phosphatidylcholine-retinol-O-acyltransferase)): Lrat<tm1Kpal>/Lrat<tm1Kpal> PMID:18296659
- Crocc (ciliary rootlet coiled-coil, rootletin): Crocc<tm1Tili>/Crocc<tm1Tili> PMID:15870283
- Crb1 (crumbs family member 1, photoreceptor morphogenesis associated): Crb1<em3Jnk>/Crb1<em3Jnk> PMID:32620864; Crb1<em4Jnk>/Crb1<em4Jnk> PMID:32620864
- Vldlr (very low density lipoprotein receptor): Vldlr<tm1Her>/Vldlr<tm1Her> PMID:18172119; Vldlr<m1Btlr>/Vldlr<m1Btlr> PMID:21757581
- Pde6b (phosphodiesterase 6B, cGMP, rod receptor, beta polypeptide): Pde6b<atrd1>/Pde6b<tm1Eye> PMID:23946405
- Gpr75 (G protein-coupled receptor 75): Gpr75<tm1(KOMP)Vlcg>/Gpr75<tm1(KOMP)Vlcg> PMID:37840219
- Sdccag8 (serologically defined colon cancer antigen 8): Sdccag8<Gt(OST40418)Lex>/Sdccag8<Gt(OST40418)Lex> PMID:24722439; Sdccag8<em1Lji>/Sdccag8<em1Lji> PMID:35503560; Sdccag8<em2Lji>/Sdccag8<em2Lji> PMID:35503560
- Atxn7 (ataxin 7): Atxn7<tm1Hzo>/Atxn7<tm1Hzo> PMID:22002997
- Rpgrip1 (retinitis pigmentosa GTPase regulator interacting protein 1): Rpgrip1<tm1Tili>/Rpgrip1<tm1Tili> PMID:12651948; Rpgrip1<nmf247>/Rpgrip1<nmf247> PMID:19679561
- Atp8a2 (ATPase, aminophospholipid transporter-like, class I, type 8A, member 2): Atp8a2<tm1Rsmy>/Atp8a2<tm1Rsmy> PMID:24413176
- Clcn2 (chloride channel, voltage-sensitive 2): Clcn2<nmf240>/Clcn2<nmf240> PMID:20071672; Clcn2<tm1Mlv>/Clcn2<tm1Mlv> PMID:11976342; Clcn2<nmf289>/Clcn2<nmf289> PMID:28859131
- Nphp4 (nephronophthisis 4 (juvenile) homolog (human)): Nphp4<nmf192>/Nphp4<nmf192> PMID:21078623
- Guca1a (guanylate cyclase activator 1a (retina)): Guca1a<tm1.1Hunt>/Guca1a<+> PMID:21464903; Guca1a<tm1.1Hunt>/Guca1a<tm1.1Hunt> PMID:21464903
- Chm (CHM Rab escort protein): Chm<tm1.3Seab>/Chm<+> PMID:16410831
- Prom1 (prominin 1): Prom1<tm1Pec>/Prom1<tm1Pec> PMID:19228982; Prom1<rd19>/Prom1<rd19>; Prom1<tm1.1(DTA)Toko>/Prom1<tm1.1(DTA)Toko> PMID:25414197
- Ahi1 (Abelson helper integration site 1): Ahi1<tm1Jgg>/Ahi1<tm1Jgg> PMID:20081859
- Tub (TUB bipartite transcription factor): Tub<tub>/Tub<tub> PMID:7479945
- Mtnr1a (melatonin receptor 1A): Mtnr1a<tm1Rep>/Mtnr1a<tm1Rep> PMID:19706469
- rd24: rd24/rd24
- Cngb1 (cyclic nucleotide gated channel beta 1): Cngb1<tm1.1Biel>/Cngb1<tm1.1Biel> PMID:15634774; Cngb1<tm1Sjpi>/Cngb1<tm1Sjpi> PMID:19339551
- Tubgcp4 (tubulin, gamma complex component 4): Tubgcp4<tm1Rzh>/Tubgcp4<+> PMID:31209365
- Agtpbp1 (ATP/GTP binding protein 1): Agtpbp1<pcd>/Agtpbp1<pcd> PMID:1061118; Agtpbp1<pcd-3J>/Agtpbp1<pcd-3J> PMID:11884758; Agtpbp1<pcd-Tg(Dhfr)1Jwg>/Agtpbp1<pcd-Tg(Dhfr)1Jwg> PMID:2726749; 3 more
- Arl2bp (ADP-ribosylation factor-like 2 binding protein): Arl2bp<em1Visu>/Arl2bp<em1Visu> PMID:29718757
- Epg5 (ectopic P-granules 5 autophagy tethering factor): Epg5<tm1Ygz>/Epg5<tm1Ygz> PMID:27715390
- Mitf (melanogenesis associated transcription factor): Mitf<mi-vit>/Mitf<mi-vit> PMID:8631625
- Map3k1 (mitogen-activated protein kinase kinase kinase 1): Map3k1<tm1Yxia>/Map3k1<tm1Yxia> PMID:21862560
- Asrgl1 (asparaginase like 1): Asrgl1<em1Xjz>/Asrgl1<em1Xjz> PMID:35118070
- Nrl (neural retina leucine zipper gene): Nrl<tm1Asw>/Nrl<tm1Asw> PMID:21659555
- Rbp3 (retinol binding protein 3, interstitial): Rbp3<tm1Gil>/Rbp3<tm1Gil> PMID:10508404
- Atp1b2 (ATPase, Na+/K+ transporting, beta 2 polypeptide): Atp1b2<tm1Msch>/Atp1b2<tm1Msch> PMID:7525597; Atp1b2<tm1(Atp1b1)Mtg>/Atp1b2<tm1(Atp1b1)Mtg> PMID:9801359
- Ercc8 (excision repaiross-complementing rodent repair deficiency, complementation group 8): Ercc8<tm1Jhjh>/Ercc8<tm1Jhjh> PMID:12509261
- Irs2 (insulin receptor substrate 2): Irs2<tm1Mfw>/Irs2<tm1Mfw> PMID:15689562
- Alms1 (ALMS1, centrosome and basal body associated): Alms1<tvrm102>/Alms1<tvrm102> PMID:28859131; Alms1<tvrm102>/Alms1<Gt(XH152)Byg> PMID:28859131
- Abca4 (ATP-binding cassette, sub-family A member 4): Abca4<tm1Ght>/Abca4<tm1Ght> PMID:10412977
- Dram2 (DNA-damage regulated autophagy modulator 2): Dram2<em1Jean>/Dram2<em1Jean> PMID:37691820
- rd26: rd26/rd26
- Dnajc5 (DnaJ heat shock protein family (Hsp40) member C5): Dnajc5<tm1Sud>/Dnajc5<tm1Sud> PMID:16269331
- Ppargc1a (peroxisome proliferative activated receptor, gamma, coactivator 1 alpha): Ppargc1a<tm1Brsp>/Ppargc1a<+> PMID:29925537
- Cd46 (CD46 antigen, complement regulatory protein): Cd46<tm1Atk>/Cd46<tm1Atk> PMID:27295359
- Aipl1 (aryl hydrocarbon receptor-interacting protein-like 1): Aipl1<tm1Mad>/Aipl1<tm1Mad> PMID:15582159; Aipl1<tvrm119>/Aipl1<tvrm119> PMID:28859131; Aipl1<tvrm127>/Aipl1<tvrm127> PMID:28859131; 1 more
- Hsp90aa1 (heat shock protein 90, alpha (cytosolic), class A member 1): Hsp90aa1<Tg(Tyr)2396BOve>/Hsp90aa1<Tg(Tyr)2396BOve> PMID:31408169
- Ctsd (cathepsin D): Ctsd<tm1Cptr>/Ctsd<tm1Cptr> PMID:12676526
- Ush2a (usherin): Ush2a<tm1Tili>/Ush2a<tm1Tili> PMID:17360538
- Crx (cone-rod homeobox): Crx<tvrm65>/Crx<tvrm65> PMID:21052544
- Ttll3 (tubulin tyrosine ligase-like family, member 3): Ttll3<tm1d(EUCOMM)Wtsi>/Ttll3<tm1d(EUCOMM)Wtsi> PMID:28104815
- Cep250 (centrosomal protein 250): Cep250<tm1Jzb>/Cep250<tm1Jzb> PMID:30998843
- Lpcat1 (lysophosphatidylcholine acyltransferase 1): Lpcat1<rd11>/Lpcat1<rd11> PMID:20713727; Lpcat1<rd11-2J>/Lpcat1<rd11-2J> PMID:20713727
- Ccr2 (C-C motif chemokine receptor 2): Ccr2<tm1Mae>/Ccr2<tm1Mae> PMID:14566334
- Mfrp (membrane frizzled-related protein): Mfrp<rd6>/Mfrp<rd6> PMID:10967077; Mfrp<rdx>/Mfrp<rdx> PMID:21810984
- Ccl2 (C-C motif chemokine ligand 2): Ccl2<tm1Rol>/Ccl2<tm1Rol> PMID:14566334
- Rd3 (retinal degeneration 3): Rd3<rd3>/Rd3<rd3> PMID:8486383
- Rpe65 (retinal pigment epithelium 65): Rpe65<tvrm148>/Rpe65<tvrm148> PMID:21052544; Rpe65<tm1Tmr>/Rpe65<tm1Tmr> PMID:18296659
- Nmnat1 (nicotinamide nucleotide adenylyltransferase 1): Nmnat1<tvrm113>/Nmnat1<tvrm113> PMID:27207593; Nmnat1<imh>/Nmnat1<imh> PMID:27207593; Nmnat1<tm1Ruch>/Nmnat1<tm1d(EUCOMM)Wtsi> PMID:29674119
- Slc4a7 (solute carrier family 4, sodium bicarbonate cotransporter, member 7): Slc4a7<tm1Krtz>/Slc4a7<tm1Krtz> PMID:12808454
- Cct2 (chaperonin containing TCP1 subunit 2): Cct2<em2Tiwata>/Cct2<em2Tiwata> PMID:38830954
- Rp1 (retinitis pigmentosa 1 (human)): Rp1<tvrm64>/Rp1<tvrm64> PMID:21052544; Rp1<m1Jdun>/Rp1<m1Jdun> PMID:25088982
- Spata7 (spermatogenesis associated 7): Spata7<tm1Mrd>/Spata7<tm1Mrd> PMID:25398945; Spata7<tm2.1Mrd>/Spata7<tm2.1Mrd> PMID:29100828
- Rtbdn (retbindin): Rtbdn<tm1.1Itl>/Rtbdn<tm1.1Itl> PMID:29079576
- Cep290 (centrosomal protein 290): Cep290<rd16>/Cep290<rd16> PMID:21245082
- Tmem135 (transmembrane protein 135): Tmem135<fun025>/Tmem135<fun025> PMID:27863209
- Ccdc66 (coiled-coil domain containing 66): Ccdc66<Gt(E021F10)Wrst>/Ccdc66<Gt(E021F10)Wrst> PMID:21680557
- Mertk (MER proto-oncogene tyrosine kinase): Mertk<tm1Grl>/Mertk<tm1Grl> PMID:16901715; Mertk<nmf12>/Mertk<nmf12> PMID:21436282
- Bsg (basigin): Bsg<tm1Tmu>/Bsg<tm1Tmu> PMID:10967074
- Rpgr (retinitis pigmentosa GTPase regulator): Rpgr<tm1Tili>/Rpgr<tm1Tili> PMID:10725384
- Tulp1 (TUB like protein 1): Tulp1<tm1Pjn>/Tulp1<tm1Pjn> PMID:10607826
- Pde6a (phosphodiesterase 6A, cGMP-specific, rod, alpha): Pde6a<nmf282>/Pde6a<nmf282> PMID:18849587; Pde6a<nmf363>/Pde6a<nmf363> PMID:18849587; Pde6a<nmf282>/Pde6a<nmf363> PMID:18849587
- Cyp4v3 (cytochrome P450, family 4, subfamily v, polypeptide 3): Cyp4v3<em1Xsu>/Cyp4v3<em1Xsu> PMID:35230417
- Mef2d (myocyte enhancer factor 2D): Mef2d<tm1.2Tfur>/Mef2d<tm1.2Tfur> PMID:25757744
- Slc6a6 (solute carrier family 6 (neurotransmitter transporter, taurine), member 6): Slc6a6<tm1Dhau>/Slc6a6<tm1Dhau> PMID:11772953
- Gt(ROSA)26Sor (gene trap ROSA 26, Philippe Soriano): Gt(ROSA)26Sor<tm1(SRF/VP16)Antu>/Gt(ROSA)26Sor<+> PMID:21552476; Gt(ROSA)26Sor<tm1(SRF/VP16)Antu>/Gt(ROSA)26Sor<tm1(SRF/VP16)Antu> PMID:21552476; Gt(ROSA)26Sor<tm1(H1/tetO-RNAi:Fxn)Dhg>/Gt(ROSA)26Sor<+> PMID:29257745
- Fam161a (family with sequence similarity 161, member A): Fam161a<Gt(462E7)Cmhd>/Fam161a<Gt(462E7)Cmhd> PMID:24833722
- Mfsd8 (major facilitator superfamily domain containing 8): Mfsd8<tm1a(EUCOMM)Hmgu>/Mfsd8<tm1a(EUCOMM)Hmgu> PMID:24423645
- Rho (rhodopsin): Rho<tm1(EDNRB)Fji>/Rho<tm1(EDNRB)Fji> PMID:15939043; Rho<tm2(RHO/GFP)Jhw>/Rho<tm2(RHO/GFP)Jhw> PMID:16979686; Rho<Tvrm4>/Rho<+> PMID:20207741; 6 more
- hug (hugger): hug/hug PMID:9166582
- Elovl4 (ELOVL fatty acid elongase 4): Elovl4<tm1Rayy>/Elovl4<+> PMID:17003453
- Gngt1 (guanine nucleotide binding protein (G protein), gamma transducing activity polypeptide 1): Gngt1<tm1Dgen>/Gngt1<tm1Dgen> PMID:18367617
- Reep6 (receptor accessory protein 6): Reep6<em2Ruch>/Reep6<em2Ruch> PMID:28475715; Reep6<em1Ruch>/Reep6<em1Ruch> PMID:27889058
- Lrp5 (low density lipoprotein receptor-related protein 5): Lrp5<tm1Dgen>/Lrp5<tm1Dgen>
- Arsg (arylsulfatase G): Arsg<tm1Tdi>/Arsg<tm1Tdi> PMID:26975023
- nob10: nob10/nob10

Further genes annotated to more specific terms (25):
Pde6c Cx3cr1 Slc24a1 Gnat2 Stra6 C1qtnf5 Ubb Rab28 Gucy2e Fam151b Rom1 Cnga3 Pex1 Yap1 Myo7a rd25 Cerkl Cnga1 Impg2 Cngb3 rd22 Prcd Pcare Rp1l1 Gja10
